autosomal dominant progressive external ophthalmoplegia 1
Rattus norvegicus, Rat Genome Database disease ontology annotations

A chronic progressive external ophthalmoplegia that has material basis in heterozygous mutation in the POLG gene on chromosome 15q26.1.

Identifier: DOID:0111521
Synonyms: PEOA1; progressive external ophthalmoplegia with mitochondrial DNA deletions, autosomal dominant, 1
Parent terms: is a autosomal dominant disease; is a chronic progressive external ophthalmoplegia
Evidence codes: ISO sequence orthology

Genes annotated directly (2):
- Twnk (twinkle mtDNA helicase): ISO from ClinVar PMID:11431692
- Polg (DNA polymerase gamma, catalytic subunit): ISO from CTD; ISO from OMIM; ISO from ClinVar PMID:11431686
